Organism: Rattus norvegicus
Source: Rat Genome Database, Mammalian Phenotype annotations

Genes whose perturbation gives this phenotype (9):
- Crebbp (CREB binding lysine acetyltransferase): PMID:12477714
- Ep300 (EP300 lysine acetyltransferase): PMID:12477714
- Igf1 (insulin-like growth factor 1): PMID:15996002
- Nppb (natriuretic peptide B): PMID:26063669
- Npr2 (natriuretic peptide receptor 2): PMID:16537417
- Ppp3ca (protein phosphatase 3 catalytic subunit alpha): PMID:16799071
- Ppp3cb (protein phosphatase 3 catalytic subunit beta): PMID:16496058
- Rcan1 (regulator of calcineurin 1): PMID:15899894
- S1pr1 (sphingosine-1-phosphate receptor 1): PMID:11549339

Further genes annotated to more specific terms (5):
- Ednra (endothelin receptor type A)
- Egfr (epidermal growth factor receptor)
- Lepr (leptin receptor)
- Myh7b (myosin heavy chain 7B)
- Sod3 (superoxide dismutase 3)

Phenotype: cardiac hypertrophy
an increase in size of the cardiac tissue, not due to increased cell number
Identifier: MP:0001625
Parent terms: is a enlarged heart
Child terms with annotated genes: heart left ventricle hypertrophy (5)
